P00013 Cell cycle
Mus musculus, miEAA, miRWalk Pathways mature

microRNAs (13):
mmu-let-7b-5p mmu-miR-103-3p mmu-miR-122-5p mmu-miR-124-3p mmu-miR-133a-3p mmu-miR-145a-5p mmu-miR-15a-5p mmu-miR-16-5p mmu-miR-195a-5p mmu-miR-449a-5p mmu-miR-503-5p mmu-miR-758-3p mmu-mir-98
